Organism: Canis lupus familiaris
Source: Gene Ontology annotations
Aspect: biological process
Evidence codes: IBA biological aspect of ancestor; IEA electronic annotation

Genes annotated directly (1):
- ADCY10 (adenylate cyclase 10): involved in, IBA; IEA

GO term: cellular response to carbon dioxide
Any process that results in a change in state or activity of a cell (in terms of movement, secretion, enzyme production, gene expression, etc.) as a result of a carbon dioxide (CO2) stimulus.
Identifier: GO:0071244
Parent terms: is a response to carbon dioxide; is a cellular response to oxygen-containing compound
